# respiratory chain complex II (succinate dehydrogenase)

Organism: Arabidopsis thaliana
Source: Gene Ontology annotations
Aspect: cellular component
Evidence codes: IBA biological aspect of ancestor; IDA direct assay; IEA electronic annotation

A part of the respiratory chain, containing the four polypeptide subunits of succinate dehydrogenase, flavin-adenine dinucleotide and iron-sulfur. Catalyzes the oxidation of succinate by ubiquinone. Connects the TCA cycle with the respiratory chain.

Genes annotated directly (12):
- SDH7 (succinate dehydrogenase subunit): part of, IDA PMID:15604729; IDA PMID:19924544; IEA; IBA
- SDH1-1 (succinate dehydrogenase 1-1): part of, IDA PMID:15604729; IDA PMID:19924544; IBA; IEA
- SDH3-1 (succinate dehydrogenase 3-1): part of, IDA PMID:15604729; IDA PMID:19924544; IBA; IEA
- SDH2-2 (succinate dehydrogenase 2-2): part of, IDA PMID:15604729; IDA PMID:19924544; IEA
- SDH1-2 (succinate dehydrogenase 1-2): part of, IDA PMID:19924544; IBA; IEA
- SDH5 (succinate dehydrogenase 5): part of, IDA PMID:15604729; IDA PMID:19924544; IEA; IBA
- SDH6 (succinate dehydrogenase subunit): part of, IDA PMID:15604729; IDA PMID:19924544; IEA; IBA
- SDH8 (succinate dehydrogenase subunit): part of, IDA PMID:15604729; IDA PMID:19924544
- SDH2-1 (succinate dehydrogenase 2-1): part of, IDA PMID:19924544; IEA
- SDH2-3 (succinate dehydrogenase 2-3): part of, IDA PMID:19924544; IEA
- SDH3-2 (succinate dehydrogenase 3-2): part of, IDA PMID:15604729; IDA PMID:19924544; IBA; IEA
- SDH4 (succinate dehydrogenase subunit 4): part of, IDA PMID:15604729; IDA PMID:19924544; IEA; IBA

Identifier: GO:0045273
Parent terms: is a membrane protein complex; is a respiratory chain complex; is a oxidoreductase complex
